microRNA set: hydrolase activity, acting on carbon-nitrogen (but not peptide) bonds, in linear amides (GO:0016811)
Species: Homo sapiens
Database: miEAA, GO Annotations indirect mature

microRNAs (43):
hsa-miR-5197-5p, hsa-miR-490-3p, hsa-miR-3689a-3p, hsa-miR-3689c, hsa-miR-4722-5p, hsa-miR-6826-3p, hsa-miR-629-3p, hsa-miR-6883-5p, hsa-miR-455-3p, hsa-miR-6887-3p, hsa-miR-3622b-5p, hsa-miR-4768-3p, hsa-miR-6499-3p, hsa-miR-6808-5p, hsa-miR-551b-5p, hsa-miR-940, hsa-miR-6799-5p, hsa-miR-4537, hsa-miR-4728-5p, hsa-miR-4649-3p, hsa-miR-25-5p, hsa-miR-1273h-5p, hsa-miR-6516-5p, hsa-miR-3689b-3p, hsa-miR-30b-3p,
hsa-miR-7851-3p, hsa-miR-6780a-5p, hsa-miR-4713-5p, hsa-miR-3192-5p, hsa-miR-4327, hsa-let-7b-5p, hsa-miR-92a-3p, hsa-miR-1827, hsa-miR-203a-3p, hsa-miR-6795-3p, hsa-miR-335-5p, hsa-miR-6867-3p, hsa-miR-100-3p, hsa-miR-6785-5p, hsa-miR-7106-5p, hsa-miR-6893-5p, hsa-miR-149-3p, hsa-miR-6779-5p
